Organism: Rattus norvegicus
Source: Rat Genome Database disease ontology annotations
Evidence codes: ISO sequence orthology; ISS sequence or structural similarity

Genes annotated directly (1):
- Gyg1 (glycogenin 1): ISO from OMIM; ISO from ClinVar PMID:16199547; ISS from MouseDO

Disease: glycogen storage disease XV
A glycogen storage disease characterized by muscle weakness and cardiac abnormalities caused and has material basis in mutation in the GYG1 gene that encodes glycogenin-1.
Identifier: DOID:0050579
Synonyms: glycogenin deficiency; glycogen storage disease 15; glycogen storage disease type XV; glycogen storage disease with severe cardiomyopathy due to glycogenin deficiency; GSD15; GSD XV
Parent terms: is a autosomal recessive disease; is a glycogen storage disease
